Aspergillus flavus: curated Gene Ontology annotations
Source: UniProt-GOA
Evidence codes: EXP inferred from experiment; IDA direct assay; ISS sequence or structural similarity

cytoplasm (cellular component, GO:0005737)
- sodC (Superoxide dismutase [Cu-Zn]): located in, ISS

mitochondrial inner membrane (cellular component, GO:0005743)
- cob (Cytochrome b): located in, ISS

nucleus (cellular component, GO:0005634)
- rtt109 (Histone acetyltransferase rtt109): located in, ISS

vacuole (cellular component, GO:0005773)
- rtt109: located in, EXP PMID:33823938

(2E,6E)-farnesyl diphosphate synthase activity (molecular function, GO:0004337)
- atmG (Geranylgeranyl pyrophosphate synthase atmG): enables, ISS

alpha-amylase activity (molecular function, GO:0004556)
- amy1 (Alpha-amylase): enables, IDA PMID:24460654

dimethylallyltranstransferase activity (molecular function, GO:0004161)
- atmG: enables, ISS

geranylgeranyl diphosphate synthase activity (molecular function, GO:0004311)
- atmG: enables, ISS

histone acetyltransferase activity (molecular function, GO:0004402)
- rtt109: enables, ISS

protein-containing complex binding (molecular function, GO:0044877)
- amy1: enables, IDA PMID:24460654

protein-lysine-acetyltransferase activity (molecular function, GO:0061733)
- rtt109: enables, ISS

serine-type endopeptidase inhibitor activity (molecular function, GO:0004867)
- P86036 (Elastase inhibitor AFLEI): enables, IDA PMID:17287718

superoxide dismutase activity (molecular function, GO:0004784)
- sodC: enables, ISS

urate oxidase activity (molecular function, GO:0004846)
- uaZ (Uricase): enables, EXP PMID:17020862; enables, EXP PMID:1339455; enables, EXP PMID:25314114
